fibroblast growth factor receptor activity (GO:0005007)
Rattus norvegicus, miEAA, GO Annotations indirect mature

microRNAs (1):
rno-miR-214-3p
